# DNDI1417548

Organism: Homo sapiens
Source: DGIdb

Targets (11):
- ATXN2 (ataxin 2): DTC
- BAZ2B (bromodomain adjacent to zinc finger domain 2B): DTC
- GMNN (geminin DNA replication inhibitor): DTC
- HTT (huntingtin): DTC
- KDM4E (lysine demethylase 4E): DTC
- NFKB1 (nuclear factor kappa B subunit 1): DTC
- NFKB2 (nuclear factor kappa B subunit 2): DTC
- RAB9A (RAB9A, member RAS oncogene family): DTC
- RELA (RELA proto-oncogene, NF-kB subunit): DTC
- SMN1 (survival of motor neuron 1, telomeric): DTC
- SMN2 (survival of motor neuron 2, centromeric): DTC
